prenylated protein catabolic process
Rattus norvegicus, Gene Ontology annotations

The chemical reactions and pathways resulting in the breakdown of prenylated proteins.

Identifier: GO:0030327
Synonyms: prenylated protein breakdown; prenylated protein catabolism; prenylated protein degradation
Parent terms: is a modification-dependent protein catabolic process
Aspect: biological process
Evidence codes: IBA biological aspect of ancestor; ISO sequence orthology

Genes annotated directly (2):
- Pcyox1 (prenylcysteine oxidase 1): involved in, IBA; ISO
- Zmpste24 (zinc metallopeptidase STE24): acts upstream of or within, ISO
